Relations of Homo sapiens OVOL1 in MSigDB transcription factor motif sets, through Pathway Commons

OVOL1 has its expression controlled by CEBPA; ESR1; GATA4; HNF1A; HNF4A; LEF1; MYOD1; NR1H4; NR2F2; NRF1; PAX6; PITX2; PPARA; PRRX2; RREB1; SP1; STAT1; STAT2; TCF3; VDR; VSX1; ZEB1; ZIC1.